Organism: Mus musculus
Source: Gene Ontology annotations
Aspect: biological process
Evidence codes: IDA direct assay; IEA electronic annotation; IGI genetic interaction; IMP mutant phenotype; ISO sequence orthology; ISS sequence or structural similarity

Genes annotated directly (12):
- Cd59a (CD59a antigen): involved in, IMP PMID:17237428
- Ptpn1 (protein tyrosine phosphatase, non-receptor type 1): involved in, IGI with Nrp1 (occurs in endothelial cell of artery; has input Kdr) PMID:23639442
- Hgs (HGF-regulated tyrosine kinase substrate): involved in, IEA; ISO
- Nedd4 (neural precursor cell expressed, developmentally down-regulated 4): involved in, IDA PMID:15060076
- Cadm4 (cell adhesion molecule 4): involved in, IMP PMID:25893857
- Epn2 (epsin 2): involved in, IEA; ISO
- Dab2ip (disabled 2 interacting protein): involved in, IMP PMID:19033661; IEA; ISO
- Hhex (hematopoietically expressed homeobox): involved in, IDA PMID:12588764; ISO; IEA
- Emilin1 (elastin microfibril interfacer 1): involved in, IMP (occurs in aortic valve; negatively regulates angiogenesis; part of aortic valve morphogenesis) PMID:25056700
- Pdcd6 (programmed cell death 6): involved in, ISS; IEA; ISO
- Cnmd (chondromodulin): acts upstream of or within, IMP PMID:16980969
- Mmrn2 (multimerin 2): involved in, IEA; ISO

GO term: negative regulation of vascular endothelial growth factor receptor signaling pathway
Any process that stops, prevents, or reduces the frequency, rate or extent of vascular endothelial growth factor receptor signaling pathway activity.
Identifier: GO:0030948
Synonyms: down regulation of vascular endothelial growth factor receptor signaling pathway; down-regulation of vascular endothelial growth factor receptor signaling pathway; downregulation of vascular endothelial growth factor receptor signaling pathway; negative regulation of vascular endothelial growth factor receptor signalling pathway; negative regulation of VEGF receptor signaling pathway; negative regulation of VEGF receptor signalling pathway
Parent terms: is a negative regulation of signal transduction; is a regulation of vascular endothelial growth factor receptor signaling pathway; is a negative regulation of cellular response to growth factor stimulus
Regulates: negatively regulates vascular endothelial growth factor receptor signaling pathway
